# TESK1 (testis associated actin remodelling kinase 1)

Organism: Homo sapiens
Source: KEA3, STRING library
Content: functional partners from STRING

Associated proteins (1119):
FOXI3, DMWD, PPM1N, DERL2, PTPN14, REM2, RAB4B, DIRAS3, MAPK14, GAS2L1, SRC, VPS35, MTSS2, RPL10L, RAD51B, RHEBL1, PPP4C, SEMG2, PTPN20, RALA, RESP18, PTPRT, TEX264, ALDH9A1, SLC11A1,
PTPN12, INPP5K, CDH6, TGFB3, LRIT3, YWHAH, CAP2, KIF13B, PPP6C, SOX8, RASD1, SH2B2, HDAC10, PPP2R5E, TEF, KLF16, TADA2B, MYSM1, ITPR3, RGS7, FOXD4L6, PPP2CB, GATA4, PDP2, GUK1,
DOK2, PPEF2, ARL6, ANKRD52, DYRK1B, USP32, RHOB, EFNB2, IQSEC2, PPP1CC, FOXF2, KLF4, RGS18, KIFC3, GDF3, TICAM1, RASL10B, SLC25A3, RGS12, ADD1, DERL3, ALG1, RASL10A, FKBP1C, PARD3,
EPHX1, PPM1F, RAB2B, ZAR1, FZR1, PPM1E, STOML2, RPL27, HELZ2, SOX9, UBE2D3, RRAS2, ZNF622, GDF6, BAZ1A, MFAP5, RPS16, PIWIL4, SHC2, UCK2, RHOU, UBE2N, RASGRP4, CTTN, GRIP1,
HSPG2, ALG1L1P, ARL13B, GDF2, OVOL1, UBE2C, RAB4A, SPAST, GRAP2, WNT4, PARD3B, RGS11, PAK3, ZBTB22, FOXD4L1, RNF146, GDF1, FOXH1, MPDZ, OCRL, PHF7, SH3BP5L, PDZD7, ASB13, SPATA16,
ZMIZ2, NGF, INPP5B, RASL12, RGS19, PAK2, ABI2, CHAD, ILKAP, FBXL19, LDHC, RHOA, FKBP8, KIAA1614, TDRD7, ATXN2, SHANK2, CAMTA2, USP22, SLX4IP, FOXL2, VCP, NEURL2, ATXN2L, PTPRC,
AXIN1, MDM4, PEX6, FOXE1, RHOC, HSPBP1, MPND, LIMK1, PAK4, ARL15, PTPRU, GTSF1, PTPRR, PELI3, ADCK1, ARL9, PDXP, PTPRO, PAK1, SLC39A9, FOXN1, CYTH3, MTMR10, INPP5J, CLPB,
IGDCC3, LIMS2, INHBB, FOXF1, ARL17B, RPL24, EXOSC3, MAP2K5, FKBP7, KIF22, ADGRL3, NUDT2, DNAJC6, RARS2, MAP3K6, BMP8A, PKM, PLCG2, CECR2, WDR1, STK40, GATA2, TLR4, RAP1A, ARL8A,
SHANK1, PDK2, FOXD4L5, UCK1, PIWIL2, LIMK2, FOXO1, PXT1, ITSN1, VAV2, PLCD4, MRAS, PTPA, YWHAG, REEP3, CALML6, PCDHB11, SFN, ATP2C2, FOXO3, SOS1, SPRED3, IDUA, ILF2, ZBTB47,
STK32C, PPM1A, DSTN, GRAPL, TAB1, ZBTB12, CRKL, LRCH4, UBE2D4, CSNK2B, ALG1L2, PI4KB, GLI4, FOXD1, RABL2A, CORO1B, FOXD4L4, KLF7, RGS13, CTCFL, CERS1, SPRY4, MAP2K2, JUP, VASP,
TRIM23, KIF20B, PSME4, ARL4A, RPL34, CELF4, RPL10, SH2D1B, PTPN13, TRAF1, IGHV3-15, FKBP3, GATA6, SKP1, FOXS1, PTPRZ1, UBE2G1, DMC1, PTPRA, AGRN, TSSK1B, TAF7, UBE2Z, NHERF4, RUMY1,
FRAT1, PTPN18, LRRC24, PARD6B, GRK6, PDPK1, SHC1, STARD3, ADD3, RPS6KA4, RASD2, DNAJB4, INSRR, PRKAA1, RHOBTB3, STARD3NL, MBD3, NLRP11, PKLR, FOXN4, PTPRB, ECT2L, GDF11, PHRF1, ARL17A,
CDC34, PPP3CB, RAB11B, NTF4, WDR38, CDKN1C, RAP2A, DYRK1A, DTD2, MIB1, FOXN2, CATSPER1, INHBC, ARL4D, INHA, SLF2, FOXI2, IRS1, FAM153CP, PARK7, ZNF768, SYNJ2, KIF17, ETNK2, RAP2B,
GRID2IP, STARD4, DUSP2, ARF4, TMPRSS11E, CFL2, KRAS, PTPRG, PIK3C2G, PDZD2, CUBN, PXN, DERL1, EHBP1L1, ZC3H3, ARF1, HDGF, RHOV, RPS24, TMPRSS11A, TRAP1, SIGMAR1, ZNF777, CDC37L1, DIS3L2,
CAPNS1, LEFTY1, PLXNB2, KDM5A, ZFYVE19, CLK4, FOXD4, RGS20, RGS21, UBE2K, RAPGEF1, CREBBP, UBE2E2, ACAP3, SH3PXD2A, TAF6L, EP300, EIF4G1, ROS1, DYNC1I2, FOXN3, MELK, DVL3, ANKHD1, DLG5,
DRC5, MAPK15, ADAM23, PRKAA2, EFNA4, GP1BB, TIMELESS, LRRK2, PLEKHG4B, KDELR3, FAM174C, PTPN21, ZNF653, DUSP7, PARVG, FOXD4L3, LNX2, MED15, STK11, RGS6, ADAM30, HRAS, CDK13, PLCD1, PLCH1,
CNPPD1, MAPK6, FOXQ1, PPP1R9B, SASH1, GOPC, ANKRD17, GIT1, NEURL3, RPS5, BAG3, PAG1, RAD51C, PXK, FLRT1, PARVA, PPP5C, APC2, ENAH, ZNF575, PPP3R1, GDI1, MINK1, SSH2, TAMALIN,
DYNC2I1, PTPN9, INS, DMRT2, DOK6, FKBP14, TRNAU1AP, PIM1, FOXJ3, MOSPD3, FKBP1A, ALG11, FOXE3, ERLEC1, NCK1, EFNA5, PPP2R5A, CLIP4, CATSPER2, DYNLL1, ALK, PHPT1, UBE2O, MYBL1, PIWIL1,
ALG2, ZNF865, RBM38, CFAP276, NACC1, NODAL, IGHV4-38-2, RAD51D, DOK4, MYO9B, PTPN1, RND3, RHOT1, BUB1B-PAK6, HGS, FMN1, PHYH, DUSP9, FOXO4, BMP4, HSP90AB1, PIK3C2B, LRRC32, SPRY1, ZNF628,
UBE2D2, RALB, PRKDC, RAB7B, MBOAT2, RGS9, RTN4R, MBOAT1, GUCA1B, UAP1L1, DMRT1, RAB12, KAT2B, SAMSN1, GPN2, RPTOR, CHKB, PTPN23, BMP10, NIM1K, CDK16, KIFC2, YAP1, FKBP1B, SYNJ2BP,
MAPK11, DOP1B, IRF2BP1, RGS3, TSSK6, ARL10, DVL1, DIRAS2, TLX2, STARD5, ABI1, LRIG2, FKBP10, PNPLA7, CBL, NHERF1, PTPRD, BAZ2A, DOK5, CAP1, ZBTB45, FRS3, NEURL1B, ABI3, UBE2U,
EIF4G2, HSP90AA1, NUMBL, PGK2, RGS17, C1QBP, ATAD2B, DNAH14, RGS16, UPK2, UBE2R2, ITSN2, TNP2, NRAS, RAP1B, BRD8, PPEF1, VPREB1, ZNF521, DGKQ, TRIB1, VRK2, PTPN11, FKBP15, UBALD1,
KCNIP2, ZNF423, UBE2S, ADAM2, CASK, TMPRSS11F, RHOD, STAR, ZBTB7B, ANKS6, FOXG1, LIMS1, TOE1, RAB2A, ZNF319, BAZ2B, VIM, KIF23, UBE2E1, MAFK, ABRA, TEX101, IGHV3-43D, DOK7, LRSAM1,
SIAH2, PDP1, VCL, ZNF541, EFNB1, SYNJ1, LRIG1, ARL16, TAS1R3, UBE2T, DIRAS1, PTPN22, NR1H2, NEK4, TBKBP1, ARL4C, RSU1, TFE3, MAPK13, UAP1, ZBTB17, MAPK3, MAP3K15, TAF7L, CORO6,
SOS2, USP15, HUNK, ADGRB3, WDR64, SH3PXD2B, NUMB, ARF5, PRPF8, RHEB, FKBP4, PPM1G, TGFB2, IGF2, PTPRF, SLC27A3, BMP3, HPCAL1, TRIB3, UBE2I, SH2D1A, FKBP6, CDKN2D, SPRY2, ARL5A,
PLCB4, MEF2D, UCKL1, FKBP11, PTK2B, PTPRE, CDKN2C, RAC3, CDK3, CRISP2, RGS14, ADD2, GRIP2, WASL, SPATA33, WAS, WHRN, RGS5, DLG4, RAD51, DOK3, GADD45G, PLCL1, EFNA1, ARHGEF6,
MSTN, INHBE, FOXI1, IGHV3-11, SRPK1, PPM1L, PASK, MAP2K4, SHC3, EIF3F, PPP1CA, GRB2, KLC2, RHOT2, PARVB, ARL3, BMP7, INPPL1, PI4KA, VAV1, FBXL14, DALRD3, BPTF, FOXC1, TCP11X2,
RAB25, EFNA3, GDI2, DUSP8, GDF7, FAU, EYS, RTCB, HACE1, SGK3, CPLANE2, RHBDL3, RPL28, SPRY3, IGF1, CBLC, EMC4, FAM90A1, PARD6A, PIK3C2A, RAB11A, PTPRH, ANKRD24, YWHAZ, RAI1,
LRGUK, RHOQ, UBE2L6, PLIN2, SLC37A1, FOXM1, KIF25, MAP3K5, RIT1, UBE2W, ARPC1A, BDNF, MKNK1, MST1R, ERF, RASL11B, TSSK3, RUSC2, TP53RK, FLRT3, ABHD17A, PLXNB3, RGS4, PIM2, INHBA,
DOK1, HASPIN, PPTC7, FZD1, FOXK1, MET, TSSK4, HCLS1, PTPN4, ABTB1, MRPL16, CORO2A, RNPEPL1, SLC27A4, PPP2R5D, PPP1R16A, SART1, YWHAE, EGF, MAF1, PPP5D1P, HSP90B1, RGS2, PDZD11, EVL,
BCL3, SMNDC1, IL16, RAB14, RPL30, SLC4A7, PP2D1, STAT5A, KIF1C, KDM5C, ADCK2, GDF10, NHERF2, KIF13A, EVI5, IGLL5, RIT2, RNF38, PTCH2, DYNLT2, ANAPC2, RAB39A, ADGRA3, APC, ERAS,
ARL14, HSF1, ZFYVE1, RHOJ, STAG1, ANKRD53, FKBP9, BMP15, TSC22D4, RAC2, CYTIP, ANKS3, LEFTY2, MOGS, RAB3GAP2, SSH1, CHKA, GATA1, PSMD14, AZI2, FZD2, EGFR, UBE2L3, INPP5D, ETNK1,
USH1C, UBE2A, ZNF407, TFEC, RND1, INF2, EVI2B, MAP2K1, RGS8, AXIN2, MITF, FKBP5, CREB3L4, LRIG3, GRAP, PIDD1, INS-IGF2, LNX1, FNTA, PTK2, TEX26, LRRC37A, TRERF1, REEP2, BAZ1B,
TCFL5, PATJ, KIFAP3, ODF1, ARL1, LLGL1, NR6A1, PPP3CC, TNS1, SAMD5, REM1, ABCD1, VEGFA, GATA3, RGS10, TSSK2, TPPP, DNAH1, RERG, DCTN3, MAP4K5, PTPN3, PIP5K1C, PIWIL3, RASL11A,
PPM1D, CDK14, REEP4, SENP3, SBF1, SCRIB, FOXL1, PLCB1, TGFB1I1, CHADL, TCP11, PTPN6, ACO1, VLDLR, RHOBTB1, XRCC3, CDH10, FKBP2, RRAS, KIFC1, IKBKG, RABL2B, BRD3, GYS2, VAV3,
PKN3, GATA5, OS9, SRSF9, PPP2CA, USP25, TRAF7, CAPS2, EDC3, BRDT, ARL5B, GEM, ARF6, E4F1, FOXJ1, ADAM32, GDF9, CTNNB1, DNAJB14, SASH3, TCP10L3, ARL8B, DBN1, CTDSP1, UGP2,
BMP2, UBE2J1, RHOG, RND2, FOXK2, CHMP5, FRAT2, BMP5, PPM1B, PTPN2, PTPRQ, PLCZ1, RARA, HIPK4, PIGA, REPIN1, RRAD, ZNF316, ARL5C, NME8, TELO2, FOXJ2, DNAJC27, RACGAP1, PPP3CA,
GPT, ARF3, TSPAN6, SLC33A2, RABGAP1, PLCG1, CELF5, KDM6B, MAPK7, EFNA2, RAB39B, PDZK1, USP35, DUSP22, PLEKHM2, SMG1, TTBK2, CTCF, PTPN7, HPDL, ETV6, CYB5R3, CELF6, PTEN, DUSP16,
SPAG5, PTPRK, HSF4, ARHGAP32, REXO1, PLCB2, PTPRM, PLCB3, TAOK1, ARRDC2, RPL7L1, SCAF1, PTPRJ, BRD2, PHLPP2, FMNL1, ARHGEF25, KDM6A, KDM5B, PPP1CB, SRF, RERGL, ADAD1, ILK, ZGLP1,
FOXR2, TSPYL1, FOXO6, HNRNPM, FN1, LRRC37A3, UBE2E3, PEX11G, FOXD3, ACRBP, CEP97, NRARP, YWHAQ, NCK2, RAP2C, TGFB1, LTK, FRMPD2, GDF15, YWHAB, PPP1R12C, UBE2B, PRKACA, PNPLA6, PLEC,
PTPRN, BIRC6, UBE2D1, ABHD12, PARD6G, NDOR1, SMARCAD1, IRS4, PPP2R5C, LATS1, FIGLA, PTCH1, KAT2A, RHOH, RHOF, IRS2, AMH, ARHGAP33, SIL1, NTF3, SHC4, RGS1, BMP6, YY1, HSPB8,
MEF2B, CASKIN2, JADE3, CALM3, CD4, CENPB, LONRF2, CDC42, GDF5, CTDSPL, MIB2, INPP5E, SSH3, CLUH, GPHN, FOXC2, SPA17, FOXR1, MFF, PLD1, RHOBTB2, RAB42, BAG5, OPLAH, DVL2,
RABGEF1, PAK5, PTPRN2, PLCD3, TRPS1, CYB5R1, CBLB, TRIB2, CCNA1, NEURL1, CPTP, ZNF524, KIF16B, EIF2S3, RAC1, ACTR3, CELF3, A1BG-AS1, PPM1K, PTPRS, PLCE1, MAPK1, STARD6, KIF20A, TAOK2,
DNAJA1, CRK, ZNF503, TSNARE1, MAPK12, ARL11, NEURL4, LRIT1, ZNF90, BMP8B, BRD4, CDC37, FRS2, LRFN4, PIM3, ASB4, MAGI3, SPRED1, KCNIP3, MAPK4, PLCH2, SLC11A2, FOXD2, PPP2R5B, NFKBIE,
GRK7, GYS1, PTPN5, WWTR1, CCNP, ADAM28, CFL1, EFNB3, SPRED2, TNK2, PLCL2, RPS11, SLK, RXFP2, SEMG1, PLAA, RPS25, GAK, EGFLAM
